# negative regulation of protein localization to plasma membrane

Organism: Mus musculus
Source: Gene Ontology annotations
Aspect: biological process
Evidence codes: IDA direct assay; IEA electronic annotation; IMP mutant phenotype; ISO sequence orthology; ISS sequence or structural similarity

Any process that stops, prevents or reduces the frequency, rate or extent of protein localization to plasma membrane.

Genes annotated directly (15):
- Mest (mesoderm specific transcript): involved in, IDA PMID:21375506
- Abi3 (ABI family member 3): involved in, IMP (has input Wasf2) PMID:26428302
- Wnk3 (WNK lysine deficient protein kinase 3): involved in, ISS; IEA; ISO
- Ppfia1 (protein tyrosine phosphatase, receptor type, f polypeptide (PTPRF), interacting protein (liprin), alpha 1): acts upstream of or within, ISO
- Lypd1 (Ly6/Plaur domain containing 1): acts upstream of or within, IDA (negatively regulates protein localization to plasma membrane) PMID:26276394
- Hectd1 (HECT domain E3 ubiquitin protein ligase 1): acts upstream of or within, IMP (negatively regulates protein localization to plasma membrane) PMID:22431752
- Sfn (stratifin): involved in, ISS; IEA; ISO
- Cdh1 (cadherin 1): acts upstream of or within, IMP (occurs in epiblast cell) PMID:17507657
- Tmbim1 (transmembrane BAX inhibitor motif containing 1): involved in, ISS (has input UniProtKB:P25445); ISO
- Rhoq (ras homolog family member Q): involved in, IDA PMID:11821390; IEA; ISO
- Wnk1 (WNK lysine deficient protein kinase 1): involved in, ISS; ISO
- Dab2 (disabled 2, mitogen-responsive phosphoprotein): involved in, IMP (has input Itgb1) PMID:19581412; ISO
- Tmed2 (transmembrane p24 trafficking protein 2): acts upstream of or within, IMP (has input Smo) PMID:35353806
- Wnk4 (WNK lysine deficient protein kinase 4): involved in, IDA (has input UniProtKB:Q7LBE3) PMID:17673510
- Ddi2 (DNA-damage inducible protein 2): acts upstream of or within, IMP (has input Slc28a1; occurs in intestine; has input Slc28a2; occurs in intestine; has input Slc28a3) PMID:22492015

Genes annotated directly: involved in, IEA; ISO (9):
- Numb (NUMB endocytic adaptor protein)
- Tmem59 (transmembrane protein 59)
- Tgfb1 (transforming growth factor, beta 1)
- Bcl2l1 (BCL2-like 1)
- Lrrc15 (leucine rich repeat containing 15)
- Mrap2 (melanocortin 2 receptor accessory protein 2)
- Ppp2r5a (protein phosphatase 2, regulatory subunit B', alpha)
- Cltc (clathrin heavy chain)
- Pid1 (phosphotyrosine interaction domain containing 1)

Genes annotated directly: involved in, ISO (4):
Ap2m1, Mrap, Ngdn, Picalm

Further genes annotated to more specific terms (5):
- Aldh7a1 (aldehyde dehydrogenase family 7, member A1)
- Csk (c-src tyrosine kinase)
- Lypla1 (lysophospholipase 1)
- Lyplal1 (lysophospholipase-like 1)
- Pkdcc (protein kinase domain containing, cytoplasmic)

Identifier: GO:1903077
Synonyms: down regulation of protein localisation in plasma membrane; down regulation of protein localization in plasma membrane; down regulation of protein localization to plasma membrane; down-regulation of protein localisation in plasma membrane; down-regulation of protein localization in plasma membrane; down-regulation of protein localization to plasma membrane
Parent terms: is a regulation of protein localization to plasma membrane; is a negative regulation of protein localization to cell periphery; is a negative regulation of protein localization to membrane
Regulates: negatively regulates protein localization to plasma membrane
Child terms with annotated genes: negative regulation of Golgi to plasma membrane protein transport (6); negative regulation of endosome to plasma membrane protein transport (1)
